Organism: Homo sapiens
Source: miEAA, NPInter mature

microRNAs (27):
hsa-miR-103a-2-5p, hsa-miR-106a-3p, hsa-miR-106b-3p, hsa-miR-15b-5p, hsa-miR-16-1-3p, hsa-miR-195-3p, hsa-miR-20b-3p, hsa-miR-302a-3p, hsa-miR-302b-3p, hsa-miR-302d-3p, hsa-miR-302e, hsa-miR-338-3p, hsa-miR-372-3p, hsa-miR-373-3p, hsa-miR-424-5p, hsa-miR-4735-5p, hsa-miR-497-3p, hsa-miR-503-3p, hsa-miR-519d-3p, hsa-miR-520a-5p, hsa-miR-520b-3p, hsa-miR-520c-3p, hsa-miR-520d-5p, hsa-miR-520e-3p, hsa-miR-520f-3p,
hsa-miR-526b-3p, hsa-miR-93-3p

microRNA set: CTD-2574D22.4
